Gene list: ALOX12-AS1
Species: Homo sapiens
Database: Enrichr library lncHUB lncRNA Co-Expression
Set type: genes whose expression correlates most with the named gene across public RNA-seq samples
Resource: https://amp.pharm.mssm.edu/lnchub/

Genes (100):
- NPIPB9 (nuclear pore complex interacting protein family member B9)
- DENND2C (DENN domain containing 2C)
- ACER1 (alkaline ceramidase 1)
- MXD1 (MAX dimerization protein 1)
- SLURP1 (secreted LY6/PLAUR domain containing 1)
- SULT2B1 (sulfotransferase family 2B member 1)
- PPL (periplakin)
- PPP1R3E (protein phosphatase 1 regulatory subunit 3E)
- TMEM154 (transmembrane protein 154)
- CNFN (cornifelin)
- CXCR2 (C-X-C motif chemokine receptor 2)
- CRCT1 (cysteine rich C-terminal 1)
- TSSK3 (testis specific serine kinase 3)
- CRYBG2 (crystallin beta-gamma domain containing 2)
- CAPN14 (calpain 14)
- ALOX12 (arachidonate 12-lipoxygenase, 12S type)
- KLK13 (kallikrein related peptidase 13)
- TGM3 (transglutaminase 3)
- RAET1E (retinoic acid early transcript 1E)
- CRNN (cornulin)
- TTC22 (tetratricopeptide repeat domain 22)
- C15orf62 (chromosome 15 open reading frame 62)
- FAM229A (family with sequence similarity 229 member A)
- SPRR1A (small proline rich protein 1A)
- CLDN17 (claudin 17)
- NUTM2G (NUT family member 2G)
- SPRR3 (small proline rich protein 3)
- GAN (gigaxonin)
- RNF225 (ring finger protein 225)
- EVPL (envoplakin)
- SEC31B (SEC31 homolog B, COPII component)
- SPINK5 (serine peptidase inhibitor Kazal type 5)
- IL1RN (interleukin 1 receptor antagonist)
- ABTB3 (ankyrin repeat and BTB domain containing 3)
- GBP6 (guanylate binding protein family member 6)
- SPRR2A (small proline rich protein 2A)
- TGM5 (transglutaminase 5)
- SCEL (sciellin)
- SLC12A6 (solute carrier family 12 member 6)
- ZNF750 (zinc finger protein 750)
- CSTB (cystatin B)
- TOM1L2 (target of myb1 like 2 membrane trafficking protein)
- VSIG10L (V-set and immunoglobulin domain containing 10 like)
- IVL (involucrin)
- YOD1 (YOD1 deubiquitinase)
- ZNF185 (zinc finger protein 185 with LIM domain)
- RAET1L (retinoic acid early transcript 1L)
- LTB4R2 (leukotriene B4 receptor 2)
- MUC21 (mucin 21, cell surface associated)
- GRHL3 (grainyhead like transcription factor 3)
- JMJD7-PLA2G4B (JMJD7-PLA2G4B readthrough)
- TMEM40 (transmembrane protein 40)
- ANXA1 (annexin A1)
- ENDOU (endonuclease, poly(U) specific)
- TGM1 (transglutaminase 1)
- SPINK7 (serine peptidase inhibitor Kazal type 7)
- PGBD4 (piggyBac transposable element derived 4)
- KRT4 (keratin 4)
- WDFY2 (WD repeat and FYVE domain containing 2)
- SERPINB10 (serpin family B member 10)
- DYNAP (dynactin associated protein)
- FAM25A (family with sequence similarity 25 member A)
- CSTA (cystatin A)
- TMPRSS11E (transmembrane serine protease 11E)
- NLRX1 (NLR family member X1)
- NPIPB8 (nuclear pore complex interacting protein family member B8)
- USH1G (USH1 protein network component sans)
- PLEKHM1 (pleckstrin homology and RUN domain containing M1)
- PLA2G4B (phospholipase A2 group IVB)
- TSSK4 (testis specific serine kinase 4)
- PRSS27 (serine protease 27)
- CYSRT1 (cysteine rich tail 1)
- SPRR2B (small proline rich protein 2B)
- TMPRSS11B (transmembrane serine protease 11B)
- LRRC37B (leucine rich repeat containing 37B)
- SERPINB2 (serpin family B member 2)
- A2ML1 (alpha-2-macroglobulin like 1)
- NCCRP1 (NCCRP1, F-box associated domain containing)
- CIMAP2 (ciliary microtubule associated protein 2)
- SPRR2E (small proline rich protein 2E)
- KRT78 (keratin 78)
- OTOP3 (otopetrin 3)
- IL36A (interleukin 36 alpha)
- MAL (mal, T cell differentiation protein (MAL blood group))
- KRT76 (keratin 76)
- KRT13 (keratin 13)
- EPGN (epithelial mitogen)
- ATG16L2 (autophagy related 16 like 2)
- SPRR2D (small proline rich protein 2D)
- TMPRSS11F (transmembrane serine protease 11F)
- GLTP (glycolipid transfer protein)
- EMP1 (epithelial membrane protein 1)
- KRTAP3-2 (keratin associated protein 3-2)
- RHCG (Rh family C glycoprotein)
- PITX1 (paired like homeodomain 1)
- TCP11L2 (t-complex 11 like 2)
- ARK2N (arkadia (RNF111) N-terminal like PKA signaling regulator 2N)
- RNF222 (ring finger protein 222)
- PGLYRP3 (peptidoglycan recognition protein 3)
- ANKRD31 (ankyrin repeat domain 31)
